Transcription factor: PPARA (peroxisome proliferator activated receptor alpha)
Species: Homo sapiens
Database: ChEA3 tissue library, cervix
Content: genes co-expressed with the factor in samples of this tissue

Co-expressed genes (300):
ZNF333, PPIAL4G, SLC25A48, CACNA1A, MIR9-1HG, CELF5, NIFKP4, DCLRE1C, LLNLF-187D8.1, SERAC1, GPR35, PPIL6, GCM1, AC008686.1, RPS2P45, CACNA1E, ZNF284, HMGN1P14, GPLD1, MYO3B, ZNF66, OPRK1, FAM76A, UBTFL11, RPS3AP46,
CD3G, PSG2, ELAVL3, AC083899.1, PDE11A, SPATA4, RP5-994D16.11, RHD, DPP6, CDKL1, LRRC4C, RP11-154D6.2, LRRC37A, AC091493.1, SLC26A4, NOVA1, TBR1, ICA1L, RP11-325O24.5, LRRC19, AMER3, CTD-2062F14.2, EMCN, TCEANC, ABC7-42418200C9.1,
ADRB1, FAM110D, RAB12, IL1RAPL1, RP1-34L19.1, ZSWIM1, ENPP1, AFMID, RIPPLY3, GRIA4, USF1, ZNF483, SYCP3, GNPTAB, SCUBE1, RP4-569D19.5, AC074141.3, GBP1P1, LMO3, MS4A10, BROX, DOK2, CNDP1, BTBD7P1, SRGAP2B,
KCNMB4, GPM6B, HNF1B, PAX5, RP5-928E24.4, ARHGAP44, RP11-350G24.2, RND2, TRIM72, ADAMTS18, CNR2, EMX2, RP11-820K3.2, HTATSF1P1, FAM234B, CCNDBP1, KB-1980E6.2, DAW1, KLHDC1, ANKS4B, U2AF1L4, FGF8, RP11-638L3.4, MYADML, ZNF683,
LYPD4, RP11-788M5.3, DNAJB5P1, CT45A9, HABP2, RPSAP6, OR2A2, RNF5P1, CT45A8, FOXJ1, ATP5MC2P4, KRT18P36, HMGN1P16, FKBP9P1, BCLAF1P2, TRIM67, BAG4, FBXL17, SIX3, CPEB1, AC004386.4, CELF4, ATP8A2, RP1-203P18.1, PPM1N,
GAPDHP68, PDILT, RP11-1021N1.1, IRX2, CBX3P9, POU2F3, SFI1, FOXB1, ZNF385D, RND1, GDF5, AC005086.2, HMGB3P24, GLRA1, ZNF286B, CACNA1D, PAK5, F8A2, SLC60A2P1, USP27X, ADAM5, ZNF578, GLDN, RP11-475E11.9, KLK2,
SHOX, FAM124A, CTC1, RP11-451G4.2, SHROOM1, MIGA1, C9orf78, ALG14, RP11-345J4.3, GNRHR2P1, PCNX2, PIGX, ITGAD, IPO8P1, GNG3, MTX1LP, ITPRIPL1, TPI1P1, RP11-266L9.1, AC000367.1, CTD-2521M24.13, ANKRD13D, ZBTB20, SLC15A1, RP11-628J14.1,
GDPGP1, MED15P9, KCNT1, SCRG1, RPL7AP66, CEBPZOS, EFR3B, NEUROD1, ASGR1, ADCY9, KLK7, PARD6B, ASPRV1, MMACHC, RP11-483G21.3, MOGAT3, MIXL1, RBFOX3, NKX3-1, ZNF688, BTN3A2, SLC4A1, CALHM1, GPATCH2, ZNF792,
SHANK1, AC006509.7, CT55, KLLN, AC002310.17, KLHL33, ZC2HC1C, RP11-362F19.2, CNKSR2, SLC35G5, SULT1A1, MDGA2, TLCD2, SLC41A2, ZNF570, TTC39C, KLHL30, RP11-349N19.2, CTD-2165H16.3, KBTBD7, AC013470.6, FOXP2, MAST3, COMP, ABC13-48559800H2.1,
AICDA, STAG2, NEK5, SYCE1L, CTD-3105H18.18, LIN52, NOVA2, STK31, RP11-503N18.5, ERBB3, MS4A4E, MEMO1, SLC29A4, SLITRK1, SLC22A2, CDH7, IBA57, RSRC1, ZNF75A, SLC25A42, NUDT4B, NUDT4P2, MSX1, IL12RB1, RP11-29H23.5,
ZNF610, PRCP, KLHL34, PLCE1, C16orf54, ZSCAN4, METTL16, RP11-354K4.1, SARDH, TIPE1, RP11-93O17.2, TSPOAP1, ZNF320, RP11-288C17.1, TPSB2, AP1M1, AGBL2, DPF3, DPPA4, CD180, PCDH9, GON4L, ZNF285, RP11-24B13.2, ARIH1,
CFAP157, PTGIR, RAB2B, RP11-717K11.2, FAM178B, DAPL1, VRK3, PRR15L, SLC36A3, CCL26, ZNF514, SYT14, CRPPA, PCDHGB6, GPR83, CCNC, TRPM8, RBM23, RHOXF2B, POPDC2, HEPACAM, WBP2NL, CDC42SE1, RSPH10B2, MORN3
